Gene set: Pentose Phosphate Pathway(Homo sapiens)
Species: Homo sapiens
Database: Harmonizome dataset WikiPathways Pathways 2014
Link: http://www.wikipathways.org/instance/WP134_r82700
Set type: pathway

Genes (8):
G6PD, PGD, PGLS, RPE, RPEL1, RPIA, TALDO1, TKT
